Organism: Canis lupus familiaris
Source: Gene Ontology annotations
Aspect: biological process
Evidence codes: IEA electronic annotation

Genes annotated directly (1):
- ROS1 (ROS proto-oncogene 1, receptor tyrosine kinase): involved in, IEA

Further genes annotated to more specific terms (1):
- YAP1 (Yes1 associated transcriptional regulator)

GO term: columnar/cuboidal epithelial cell development
The process whose specific outcome is the progression of a columnar/cuboidal epithelial cell over time, from its formation to the mature structure. A columnar/cuboidal epithelial cell is a cell usually found in a two dimensional sheet with a free surface. Columnar/cuboidal epithelial cells take on the shape of a column or cube.
Identifier: GO:0002066
Parent terms: is a epithelial cell development; part of columnar/cuboidal epithelial cell differentiation
Child terms with annotated genes: intestinal epithelial cell development (1)
